# Me-3,4-dephostatin

Organism: Homo sapiens
Source: Probes & Drugs

Targets (29):
- ALDH1A1 (aldehyde dehydrogenase 1 family member A1): biochemical pActivity 4.8
- ALOX15 (arachidonate 15-lipoxygenase): biochemical pActivity 4.8
- APEX1 (apurinic/apyrimidinic endodeoxyribonuclease 1): biochemical pActivity 6.3
- APOBEC3G (apolipoprotein B mRNA editing enzyme catalytic subunit 3G): inhibitor; covalent
- BLM (BLM RecQ like helicase): biochemical pActivity 5.2
- BRCA1 (BRCA1 DNA repair associated): biochemical pActivity 5.1
- CHRM1 (cholinergic receptor muscarinic 1): biochemical pActivity 7.25
- FBXO3 (F-box protein 3): biochemical pActivity 4.8
- FTL (ferritin light chain): biochemical pActivity 4.6
- GNAI1 (G protein subunit alpha i1): biochemical pActivity 4.8
- GOPC (golgi associated PDZ and coiled-coil motif containing): inhibitor; covalent
- GRPEL1 (GrpE like 1, mitochondrial): biochemical pActivity 5.41
- HIF1A (hypoxia inducible factor 1 subunit alpha): biochemical pActivity 4.8
- HPGD (15-hydroxyprostaglandin dehydrogenase): biochemical pActivity 5.05
- HSD17B10 (hydroxysteroid 17-beta dehydrogenase 10): biochemical pActivity 5.6
- KDM4E (lysine demethylase 4E): biochemical pActivity 5.0
- KMT2A (lysine methyltransferase 2A): biochemical pActivity 4.7
- MEN1 (menin 1): biochemical pActivity 4.7
- NFKB1 (nuclear factor kappa B subunit 1): biochemical pActivity 5.95
- NFO: biochemical pActivity 5.05
- PKM (pyruvate kinase M1/2): biochemical pActivity 6.4
- POLB (DNA polymerase beta): biochemical pActivity 6.2
- PTPN11 (protein tyrosine phosphatase non-receptor type 11): biochemical pActivity 5.3
- RECQL (RecQ like helicase): biochemical pActivity 5.62
- RGS12 (regulator of G protein signaling 12): biochemical pActivity 4.8
- TDP1 (tyrosyl-DNA phosphodiesterase 1): biochemical pActivity 6.44
- TGM2 (transglutaminase 2): biochemical pActivity 5.3
- THRB (thyroid hormone receptor beta): biochemical pActivity 4.65
- USP2 (ubiquitin specific peptidase 2): biochemical pActivity 5.14
